Organism: Homo sapiens
Source: Enrichr library Rummagene transcription factors
Set type: gene sets mined from supplementary tables of open-access papers
Resource: https://rummagene.com/

Genes (59):
- FOXE3 (forkhead box E3)
- FOXI1 (forkhead box I1)
- FOXL1 (forkhead box L1)
- FOXL2 (forkhead box L2)
- FOXM1 (forkhead box M1)
- FOXN1 (forkhead box N1)
- FOXO4 (forkhead box O4)
- FOXQ1 (forkhead box Q1)
- FST (follistatin)
- FUT8 (fucosyltransferase 8)
- FXR2 (FMR1 autosomal homolog 2)
- GATA2 (GATA binding protein 2)
- GATA3 (GATA binding protein 3)
- GATA6 (GATA binding protein 6)
- GCM2 (GCM transcription factor 2)
- GGNBP2 (gametogenetin binding protein 2)
- GNAI1 (G protein subunit alpha i1)
- GNAI2 (G protein subunit alpha i2)
- GNAQ (G protein subunit alpha q)
- GTF2H1 (general transcription factor IIH subunit 1)
- GTF2I (general transcription factor IIi)
- HDAC1 (histone deacetylase 1)
- HDAC3 (histone deacetylase 3)
- HDAC5 (histone deacetylase 5)
- HDAC6 (histone deacetylase 6)
- HES1 (hes family bHLH transcription factor 1)
- HES5 (hes family bHLH transcription factor 5)
- HES7 (hes family bHLH transcription factor 7)
- HHAT (hedgehog acyltransferase)
- HIF1A (hypoxia inducible factor 1 subunit alpha)
- HIVEP1 (HIVEP zinc finger 1)
- HIVEP2 (HIVEP zinc finger 2)
- HLTF (helicase like transcription factor)
- HLX (H2.0 like homeobox)
- HMBOX1 (homeobox containing 1)
- HNF1A (HNF1 homeobox A)
- HOXA1 (homeobox A1)
- HOXA10 (homeobox A10)
- HOXA3 (homeobox A3)
- HOXA9 (homeobox A9)
- HOXC11 (homeobox C11)
- HOXC4 (homeobox C4)
- HOXC5 (homeobox C5)
- HOXC6 (homeobox C6)
- HOXD1 (homeobox D1)
- HOXD10 (homeobox D10)
- HOXD11 (homeobox D11)
- HOXD3 (homeobox D3)
- HOXD8 (homeobox D8)
- HOXD9 (homeobox D9)
- HRAS (HRas proto-oncogene, GTPase)
- HSF1 (heat shock transcription factor 1)
- HSF2 (heat shock transcription factor 2)
- ID1 (inhibitor of DNA binding 1)
- ID2 (inhibitor of DNA binding 2)
- ID3 (inhibitor of DNA binding 3)
- IRF2 (interferon regulatory factor 2)
- IRF5 (interferon regulatory factor 5)
- PAXBP1 (PAX3 and PAX7 binding protein 1)

Gene set: PMC4176154-supp Gku626 nar-01170-met-g-2014-File003.pdf-7-FOXD2 FOXD2
Study: PMC4176154
